# Epilepsy And Migraine

Organism: Homo sapiens
Source: Harmonizome dataset DisGeNET Gene-Disease Associations
Set type: disease
Association: gene-disease associations curated from genetic association studies
Measurement: genetic association by data aggregation from genome-wide association and other genetic association studies

Genes (7):
- ATP1A2 (ATPase Na+/K+ transporting subunit alpha 2)
- CACNA1A (calcium voltage-gated channel subunit alpha1 A)
- LGI1 (leucine rich glioma inactivated 1)
- POLG (DNA polymerase gamma, catalytic subunit)
- SCN1A (sodium voltage-gated channel alpha subunit 1)
- SMN1 (survival of motor neuron 1, telomeric)
- SMN2 (survival of motor neuron 2, centromeric)

Link: https://www.disgenet.org/browser/0/1/0/C0270816
